positive regulation of interleukin-10 production
Mus musculus, Gene Ontology annotations

Any process that activates or increases the frequency, rate, or extent of interleukin-10 production.

Identifier: GO:0032733
Synonyms: positive regulation of IL-10 production; up regulation of interleukin-10 production; up-regulation of interleukin-10 production; upregulation of interleukin-10 production
Parent terms: is a positive regulation of cytokine production; is a regulation of interleukin-10 production
Regulates: positively regulates interleukin-10 production
Aspect: biological process
Evidence codes: IBA biological aspect of ancestor; IDA direct assay; IEA electronic annotation; IMP mutant phenotype; ISO sequence orthology; ISS sequence or structural similarity

Genes annotated directly (24):
- Bcl3 (B cell leukemia/lymphoma 3): acts upstream of or within, IMP PMID:15465827
- Cd40lg (CD40 ligand): involved in, ISS; ISO; IEA
- Cd83 (CD83 antigen): acts upstream of or within, IMP (positively regulates interleukin-10 production) PMID:15322158
- Clec7a (C-type lectin domain family 7, member a): involved in, IMP (occurs in dendritic cell; part of cell activation; part of response to yeast) PMID:19136564; IEA; ISO
- Fcer1g (Fc receptor, IgE, high affinity I, gamma polypeptide): acts upstream of or within, IMP PMID:11911824
- Hgf (hepatocyte growth factor): acts upstream of or within, IDA PMID:21072211
- Il20rb (interleukin 20 receptor beta): acts upstream of or within, IMP (positively regulates interleukin-10 production) PMID:19124723
- Il21 (interleukin 21): acts upstream of or within, IDA (positively regulates interleukin-10 production) PMID:14764669
- Lgals9 (lectin, galactose binding, soluble 9): involved in, IMP (occurs in induced T-regulatory cell) PMID:25065622
- Nod2 (nucleotide-binding oligomerization domain containing 2): acts upstream of, IMP PMID:21156799
- Plcg2 (phospholipase C, gamma 2): involved in, IMP (occurs in dendritic cell; part of cell activation; part of cellular response to lectin) PMID:19136564; IMP (occurs in macrophage; part of macrophage activation involved in immune response) PMID:22041900
- Prkcz (protein kinase C, zeta): involved in, IMP PMID:15987782
- Ptger2 (prostaglandin E receptor 2 (subtype EP2)): involved in, ISO; IEA
- Rad21 (RAD21 cohesin complex component): involved in, ISO; IEA
- Rbm47 (RNA binding motif protein 47): involved in, IMP PMID:29844590
- Sash3 (SAM and SH3 domain containing 3): acts upstream of or within, IMP (positively regulates interleukin-10 production) PMID:16227612
- Tigit (T cell immunoreceptor with Ig and ITIM domains): involved in, IBA; ISO; ISS PMID:19011627
- Tlr4 (toll-like receptor 4): acts upstream of or within, IDA (positively regulates interleukin-10 production) PMID:21609717 | involved in, IDA PMID:15356140
- Tlr9 (toll-like receptor 9): involved in, IDA PMID:15356140
- Tnfsf4 (tumor necrosis factor (ligand) superfamily, member 4): involved in, IMP PMID:20844189
- Trem2 (triggering receptor expressed on myeloid cells 2): involved in, IMP PMID:28592261
- Tslp (thymic stromal lymphopoietin): involved in, IBA; ISO
- Tusc2 (tumor suppressor 2, mitochondrial calcium regulator): acts upstream of or within, IMP PMID:24042119
- Xcl1 (chemokine (C motif) ligand 1): involved in, ISS

Genes annotated directly: involved in, ISS; IEA; ISO (5):
- Cd28 (CD28 antigen)
- F2rl1 (F2R like trypsin receptor 1)
- Inava (innate immunity activator)
- Irf4 (interferon regulatory factor 4)
- Isg15 (ISG15 ubiquitin-like modifier)

Genes annotated directly: involved in, ISO (8):
Tlr2, Gdnf, Cd46, Il6, Il4, Ptger4, Stat3, Lilra5

Genes annotated directly: involved in, IEA; ISO (9):
- Cd274 (CD274 antigen)
- Hmgb1 (high mobility group box 1)
- Hspd1 (heat shock protein 1 (chaperonin))
- Il12b (interleukin 12b)
- Il13 (interleukin 13)
- Il23a (interleukin 23, alpha subunit p19)
- Pibf1 (progesterone immunomodulatory binding factor 1)
- Pycard (PYD and CARD domain containing)
- Syk (spleen tyrosine kinase)

Shown not to apply (1):
- Tnfsf18 (tumor necrosis factor (ligand) superfamily, member 18): involved in, IMP PMID:24107315
